microRNA set: cell fate commitment
Species: Mus musculus
Database: miEAA, miRPathDB GO Biological process mature

microRNAs (2):
- mmu-miR-3078-5p
- mmu-miR-503-5p
